positive regulation of miRNA catabolic process
Drosophila melanogaster, Gene Ontology annotations

Any process that activates or increases the frequency, rate or extent of miRNA catabolic process.

Identifier: GO:2000627
Synonyms: positive regulation of microRNA catabolic process
Parent terms: is a positive regulation of catabolic process; is a regulation of miRNA catabolic process; is a positive regulation of miRNA metabolic process
Regulates: positively regulates miRNA catabolic process
Aspect: biological process
Evidence codes: IDA direct assay; IMP mutant phenotype

Genes annotated directly (2):
- Tailor (tailor): involved in, IDA PMID:27974621
- Dora (Dorado): involved in, IMP PMID:33184237
